Organism: Aspergillus nidulans FGSC A4
Source: Gene Ontology annotations
Aspect: biological process
Evidence codes: IEA electronic annotation

Genes annotated directly: involved in, IEA (4):
uba4, ANIA_00450, ncs2, ANIA_02508

Further genes annotated to more specific terms (1):
- ANIA_10395 (sulfurtransferase)

GO term: tRNA thio-modification
The addition a sulfur atom to a nucleotide in a tRNA molecule.
Identifier: GO:0034227
Synonyms: tRNA thiolation
Parent terms: is a tRNA modification
Child terms with annotated genes: tRNA wobble position uridine thiolation (5); mitochondrial tRNA thio-modification (1)
